Disease: Charcot-Marie-Tooth Disease
Species: Homo sapiens
Database: DisGeNET, curated associations
UMLS: C0007959
Class: Disease or Syndrome

Associated genes (12):
- MPZ (myelin protein zero): score 0.70; CTD; 0 papers
- PMP22 (peripheral myelin protein 22): score 0.70; CTD; 3 papers
- GDAP1 (ganglioside induced differentiation associated protein 1): score 0.70; GENOMICS_ENGLAND; 0 papers
- LRSAM1 (leucine rich repeat and sterile alpha motif containing 1): score 0.68; CTD; 1 papers
- FIG4 (FIG4 phosphoinositide 5-phosphatase): score 0.60; CTD; 1 papers
- TRPV4 (transient receptor potential cation channel subfamily V member 4): score 0.43; CTD; 1 papers
- MORC2 (MORC family CW-type zinc finger 2): score 0.36; CTD; 1 papers
- HOXD10 (homeobox D10): score 0.32; CTD; 1 papers
- SPTLC1 (serine palmitoyltransferase long chain base subunit 1): score 0.31; GENOMICS_ENGLAND; 1 papers
- SPTLC2 (serine palmitoyltransferase long chain base subunit 2): score 0.30; GENOMICS_ENGLAND; 1 papers
- SETX (senataxin): score 0.30; GENOMICS_ENGLAND; 1 papers
- SLC25A46 (solute carrier family 25 member 46): score 0.30; CTD; 1 papers
